Disease: Glyoxalase II Deficiency
Species: Rattus norvegicus
Database: Rat Genome Database disease ontology annotations
Identifier: DOID:9000559
Synonyms: hydroxyacyl glutathione hydrolase deficiency
Parent terms: is a hereditary elliptocytosis; is a inherited metabolic disorder
Evidence codes: ISO sequence orthology

Genes annotated directly (1):
- Hagh (hydroxyacyl glutathione hydrolase): ISO from OMIM
